activating transcription factor binding (GO:0033613)
Caenorhabditis elegans, WormEnrichr library GO Molecular Function AutoRIF Predicted zscore

Set type: genes predicted for the term from their co-expression with genes already linked to it

Genes (200):
C05E11.3, unc-84, dpy-27, K10C3.4, F07A5.4, sdn-1, max-1, dct-1, C17H11.6, Y43F8C.3, ptp-3, myrf-2, Y73F8A.5, daf-3, C35E7.4, nhr-4, ceh-34, pha-4, set-19, mbk-2, jmjd-3.1, T09B4.5, toca-1, cdh-9, cbp-1,
alr-1, flcn-1, unc-14, eya-1, gldi-4, attf-4, gogo-1, baz-2, lrch-1, che-2, cls-3, madd-2, ddr-2, tbx-2, ncam-1, C16H3.3, syg-2, bug-1, tsp-17, F26F12.3, twf-2, ncx-3, ftt-2, chts-1, sma-9,
syd-9, sup-12, F54E4.3, W04A8.4, T14B1.1, F57A8.1, mig-10, egl-27, cam-1, W06H8.6, unc-86, zag-1, Y67D8C.9, alg-1, dip-2, shn-1, scd-1, epc-1, cst-1, chd-7, dpy-21, dep-1, syd-2, ptp-1, lin-59,
nhl-3, rgs-1, ebax-1, F20C5.6, syd-1, hlb-1, sad-1, daf-19, hbl-1, M02E1.1, F52G3.1, F28E10.1, unc-115, grdn-1, afd-1, coh-1, atf-6, cnt-2, plx-2, ceh-20, ZK287.1, arrd-4, K01A2.3, kal-1, epn-1,
pmk-2, ags-3, eri-12, cpna-5, pmk-3, zfp-1, fmi-1, ptrg-1, hlh-30, tol-1, jac-1, Y64G10A.7, hst-3.2, sup-37, igcm-3, nhr-46, scpl-3, dlg-1, mec-8, syg-1, ast-1, ttx-1, F10E7.9, W03G11.4, C14A11.2,
agr-1, F53B3.5, bam-2, unc-2, F32D1.3, pros-1, F14B4.1, F33G12.6, grk-1, unc-6, ctbp-1, aex-3, C02B10.3, vab-3, K09F5.6, unc-70, B0250.12, magu-2, pac-1, dgn-1, F46H5.4, nrx-1, lad-2, hpk-1, slo-1,
T28D6.4, daf-1, mps-2, apl-1, klc-2, B0198.3, C29H12.6, ceh-6, dsh-1, din-1, lgl-1, toe-4, lin-17, nhr-1, F47G4.4, unc-73, dma-1, nsy-1, F57G12.1, unc-44, magi-1, sor-1, ttbk-7, tlp-1, faxc-1,
lron-11, aat-3, somi-1, rig-1, rsf-1, F11D5.1, ttyh-1, unc-5, jnk-1, fmil-1, mig-38, miz-1, lin-66, F38B6.6, R04E5.8, gei-4, mapk-15, egl-30, spc-1, mab-20, sax-3, Y97E10AR.1, ldb-1, nlr-1, let-526
